mitochondrial inner membrane
Saccharomyces cerevisiae S288C, Gene Ontology annotations

The inner, i.e. lumen-facing, lipid bilayer of the mitochondrial envelope. It is highly folded to form cristae.

Identifier: GO:0005743
Synonyms: inner mitochondrial membrane; inner mitochondrion membrane; mitochondrion inner membrane
Parent terms: is a organelle inner membrane; is a mitochondrial membrane
Child terms with annotated genes: mitochondrial crista (4); extrinsic component of mitochondrial inner membrane (8); mitochondrial crista junction (6); mitochondrial inner boundary membrane (4); inner mitochondrial membrane protein complex (41); matrix side of mitochondrial inner membrane (7)
Aspect: cellular component
Evidence codes: EXP inferred from experiment; IBA biological aspect of ancestor; IDA direct assay; IEA electronic annotation; IMP mutant phenotype; IPI physical interaction; ISA sequence alignment; ISS sequence or structural similarity; NAS non-traceable author statement; RCA reviewed computational analysis; TAS traceable author statement

Genes annotated directly (286):
- AAC1: is active in, IBA | located in, IDA PMID:12740376; TAS; IEA
- AAC3: is active in, IBA | located in, IEA; ISA PMID:2165073
- ADH3: located in, EXP PMID:2937632; IEA
- ADK2: located in, IDA PMID:15753074; IDA PMID:8537371
- AFG1: located in, IDA PMID:17430883
- AFG3: located in, IDA PMID:7926051; IDA PMID:8681382; IEA
- AIM18: located in, IDA PMID:36739946
- AIM24 (Aim24p): is active in, IBA | located in, IDA PMID:24714493
- AIM46 (Aim46p): located in, IDA PMID:36739946
- ARH1: located in, EXP PMID:16823961; IDA PMID:9727014; EXP PMID:9818721; IEA
- ATM1: is active in, IBA | located in, EXP PMID:24604199; IDA PMID:7828591; IEA
- ATP1: located in, IDA PMID:4256832; IEA
- ATP10: is active in, IBA | located in, IPI with ATP6 PMID:14998992; IEA
- ATP14: located in, IDA PMID:4256832; IEA
- ATP15: is active in, IBA | located in, IDA PMID:4256832; IEA
- ATP16: located in, EXP PMID:10576729; IDA PMID:4256832; IEA
- ATP17: located in, IDA PMID:4256832; IEA
- ATP18: located in, IDA PMID:4256832
- ATP19: located in, IDA PMID:4256832; IEA
- ATP2: located in, IDA PMID:4256832; TAS; IEA
- ATP20: located in, IDA PMID:4256832
- ATP22: located in, IDA PMID:12646576; IEA
- ATP25: located in, IDA PMID:18216280; IEA
- ATP3 (F1F0 ATP synthase subunit gamma): is active in, IBA | located in, IDA PMID:4256832; IEA
- ATP4: is active in, IBA | located in, IDA PMID:4256832; IEA
- ATP5: located in, IDA PMID:4256832; IEA
- ATP6: located in, IDA PMID:4256832; IEA
- ATP7: is active in, IBA | located in, IDA PMID:4256832; IEA
- ATP8: located in, IDA PMID:4256832
- BCS1: is active in, IBA | located in, IDA PMID:8599931; IEA
- CAT5: is active in, IBA | located in, IDA PMID:24406904; IDA PMID:9452453; IEA
- CBS1: located in, IDA PMID:1745228; IEA
- CCE1: located in, IDA PMID:8413191
- CLD1: is active in, IBA | located in, IDA PMID:23637464; IEA
- COA1: is active in, IBA | located in, IDA PMID:17882259; IEA
- COA3: is active in, IBA | located in, IDA PMID:20876281; IDA PMID:21068384; NAS PMID:21068384; IEA
- COB: located in, IDA PMID:10764779; EXP PMID:18390544; EXP PMID:30598554; IDA PMID:8031140; 2 more
- COI1: located in, IDA PMID:28794267
- COQ10: located in, IDA PMID:16230336; EXP PMID:16823961; IEA
- COQ2: is active in, IBA | located in, EXP PMID:16823961; EXP PMID:24406904; TAS; IEA
- COQ3: located in, IDA PMID:10419476; IDA PMID:24406904; IEA
- COQ4: located in, IDA PMID:11469793; IDA PMID:24406904; IEA
- COQ5: located in, EXP PMID:14701817; IDA PMID:24406904; EXP PMID:9083049; IEA
- COQ6: located in, IDA PMID:12721307; EXP PMID:14576278; IDA PMID:24406904; IEA
- COQ8: located in, EXP PMID:11279158; EXP PMID:18801050; EXP PMID:21296186; IEA
- COQ9: is active in, IBA | located in, IDA PMID:16027161; IDA PMID:17391640; IDA PMID:24406904; IEA
- COR1: located in, IDA PMID:10764779; EXP PMID:18390544; EXP PMID:30598554; TAS; 1 more
- COX1: located in, EXP PMID:30598554; IEA
- COX11: is active in, IBA | located in, IDA PMID:10501934; IDA PMID:15776235; EXP PMID:15840584; EXP PMID:2167832; 3 more
- COX12: located in, EXP PMID:30598554; IEA
- COX13: located in, EXP PMID:30598554; IEA
- COX14: located in, IDA PMID:15306853; NAS PMID:21068384
- COX15: is active in, IBA | located in, EXP PMID:11248251; IDA PMID:9228094; IEA
- COX16: is active in, IBA | located in, IDA PMID:12446688; IEA
- COX18: is active in, IBA | located in, IDA PMID:11950926; IEA
- COX2: located in, EXP PMID:30598554; TAS; IEA
- COX20 (Cox20p): located in, IDA PMID:10671482; IEA
- COX26: located in, IDA PMID:22342701; EXP PMID:27083394; EXP PMID:30598554; IEA
- COX3: located in, EXP PMID:30598554; IEA
- COX4: is active in, IBA | located in, EXP PMID:30598554; TAS; IEA
- COX5A: is active in, IBA | located in, EXP PMID:30598554; TAS; IEA
- COX5B: is active in, IBA | located in, EXP PMID:2986105; IEA
- COX6: located in, EXP PMID:30598554; IEA
- COX7: located in, EXP PMID:30598554; IEA
- COX8: located in, EXP PMID:30598554; IEA
- COX9: located in, EXP PMID:30598554; IEA
- CQD1: located in, IDA PMID:37073556
- CQD2: is active in, IBA | located in, IDA PMID:23781023; IEA
- CRC1: located in, IDA PMID:10545096; IEA
- CYC2: located in, IDA PMID:16207709; IEA
- CYT1: located in, IDA PMID:10764779; EXP PMID:18390544; EXP PMID:30598554; TAS; 1 more
- CYT2: located in, EXP PMID:1499554; IEA
- DIC1: is active in, IBA | located in, EXP PMID:10027973; IDA PMID:15591051; IEA
- DIS3: is active in, IDA PMID:24143261
- DLD1: located in, IDA PMID:9525904; TAS; IEA
- DMO2: is active in, IDA PMID:39753782 | located in, EXP PMID:39932033; IEA
- EHD3: located in, NAS PMID:25609543
- FMN1: located in, IDA PMID:10887197; IEA
- FMP10: is active in, IDA PMID:39623166
- FMP25: is active in, IBA | located in, IDA PMID:21168530
- FMP30: located in, IDA PMID:21306442
- FMP32: is active in, IDA PMID:32978391
- FYV4: located in, NAS PMID:25609543
- GEP3: located in, IDA PMID:22621929
- HEM14: is active in, IDA PMID:7798202; IBA | located in, IDA PMID:7798202; IEA
- HEM15: is active in, IDA PMID:7629135 | located in, IDA PMID:7629135; IEA
- HSP60: is active in, IBA | located in, TAS
- ICP55: located in, EXP PMID:16823961; EXP PMID:19720832; IEA
- IMG1: located in, NAS PMID:25609543
- IMG2: located in, NAS PMID:25609543
- IMP1: located in, NAS PMID:10821182; IEA
- IMP2: located in, NAS PMID:10821182; IEA
- INA17: located in, IDA PMID:24942160; IEA
- INA22: located in, IDA PMID:24942160; IEA
- JID1: located in, IDA PMID:19682992
- LEU5 (coenzyme A transporter): is active in, IBA | located in, IDA PMID:11158296; EXP PMID:16823961; IEA
- MBA1: located in, IDA PMID:11381092; EXP PMID:16601683; EXP PMID:25609543; EXP PMID:8690083; 1 more
- MCX1: located in, EXP PMID:9827555; IEA
- MDJ2: located in, IDA PMID:9325105; IEA
- MDL1: is active in, IBA | located in, IDA PMID:11251115; IEA
- MDL2: is active in, IBA | located in, IDA PMID:11251115; IEA
- MDM31: is active in, IBA | located in, IDA PMID:15631992; IEA
- MDM32: is active in, IBA | located in, IDA PMID:15631992; IEA
- MDM38: located in, IDA PMID:15138253; IDA PMID:16476776; IEA
- MFM1: is active in, IBA | located in, IDA PMID:11254124; IEA
- MGE1: located in, NAS PMID:16107694; TAS
- MGM1: is active in, IMP PMID:17055438 | located in, EXP PMID:15096522; IDA PMID:19505460; EXP PMID:19752025; IEA
- MGR1: located in, NAS PMID:18843051; IEA
- MGR2: located in, NAS PMID:16107694
- MGR3: located in, IDA PMID:18843051; NAS PMID:18843051; IEA
- MHR1: located in, NAS PMID:25609543
- MIA40: located in, IDA PMID:15364952; IDA PMID:15620710; IEA
- MIC10: located in, EXP PMID:16823961; TAS; IEA
- MIC60: located in, IDA PMID:19528297; TAS; IEA
- MIR1: is active in, IBA | located in, IDA PMID:8245029; TAS; IEA
- MME1: located in, IDA PMID:25585246; IEA
- MNP1: located in, NAS PMID:25609543
- MPC1: is active in, IBA | located in, IDA PMID:22628554; IDA PMID:22628558; EXP PMID:25672363; IEA
- MPC2 (mitochondrial pyruvate carrier): located in, IDA PMID:22628558; EXP PMID:25672363; IEA
- MPC3: located in, EXP PMID:25672363; IEA
- MRA1: located in, IDA PMID:38508182
- MRP1: located in, NAS PMID:25609543
- MRP10: located in, NAS PMID:25609543
- MRP13: located in, NAS PMID:25609543
- MRP17: located in, NAS PMID:25609543
- MRP2: located in, NAS PMID:25609543
- MRP20: located in, NAS PMID:25609543
- MRP21: located in, NAS PMID:25609543
- MRP35: located in, NAS PMID:25609543
- MRP4: located in, NAS PMID:25609543
- MRP49: located in, NAS PMID:25609543
- MRP51: located in, NAS PMID:25609543
- MRP7: located in, NAS PMID:25609543
- MRPL1: located in, NAS PMID:25609543
- MRPL10 (mitochondrial 54S ribosomal protein uL15m MRPL10): located in, NAS PMID:25609543
- MRPL11: located in, NAS PMID:25609543
- MRPL13: located in, NAS PMID:25609543
- MRPL15: located in, NAS PMID:25609543
- MRPL16: located in, NAS PMID:25609543
- MRPL17: located in, NAS PMID:25609543
- MRPL19: located in, NAS PMID:25609543
- MRPL20: located in, NAS PMID:25609543
- MRPL22 (mitochondrial 54S ribosomal protein uL22m MRPL22): located in, NAS PMID:25609543
- MRPL23: located in, NAS PMID:25609543
- MRPL24: located in, NAS PMID:25609543
- MRPL25: located in, NAS PMID:25609543
- MRPL27: located in, NAS PMID:25609543
- MRPL28: located in, NAS PMID:25609543
- MRPL3: located in, NAS PMID:25609543
- MRPL31: located in, NAS PMID:25609543
- MRPL32: located in, IDA PMID:16239145; NAS PMID:25609543
- MRPL33: located in, NAS PMID:25609543
- MRPL35: located in, NAS PMID:25609543
- MRPL36: located in, NAS PMID:25609543
- MRPL37: located in, NAS PMID:25609543
- MRPL38 (mitochondrial 54S ribosomal protein uL14m MRPL38): located in, NAS PMID:25609543
- MRPL39: located in, NAS PMID:25609543
- MRPL4 (mitochondrial 54S ribosomal protein uL29m MRPL4): located in, NAS PMID:25609543
- MRPL40: located in, NAS PMID:25609543
- MRPL44: located in, NAS PMID:25609543
- MRPL49: located in, NAS PMID:25609543
- MRPL50: located in, NAS PMID:25609543
- MRPL51: located in, NAS PMID:25609543
- MRPL6: located in, NAS PMID:25609543
- MRPL7: located in, NAS PMID:25609543
- MRPL8: located in, NAS PMID:25609543
- MRPL9 (mitochondrial 54S ribosomal protein uL3m MRPL9): located in, NAS PMID:25609543
- MRPS12: located in, NAS PMID:25609543
- MRPS16: located in, NAS PMID:25609543
- MRPS17: located in, NAS PMID:25609543
- MRPS18: located in, NAS PMID:25609543
- MRPS28: located in, NAS PMID:25609543
- MRPS35: located in, NAS PMID:25609543
- MRPS5: located in, NAS PMID:25609543
- MRPS8: located in, NAS PMID:25609543
- MRPS9: located in, NAS PMID:25609543
- MRS2: is active in, IDA PMID:10400670; IBA | located in, IDA PMID:10400670; IEA
- MRS4: located in, IDA PMID:1703236; TAS; IEA
- MRX10: located in, IDA PMID:23022099; IEA
- MRX11: located in, EXP PMID:25683707; IEA
- MRX14: located in, NAS PMID:25609543
- MRX15: located in, IDA PMID:30091672
- MRX19: is active in, IBA | located in, IDA PMID:20197279
- MRX20 (Mrx20p): located in, IEA; ISS PMID:10930523
- MRX21: located in, EXP PMID:16823961; IEA
- MRX3 (Mrx3p): located in, IDA PMID:25546499
- MRX9: located in, IDA PMID:35779633
- MSS1: located in, IDA PMID:11604502
- MSS51: located in, NAS PMID:21068384; IEA
- MTG1: located in, IDA PMID:12808030; EXP PMID:16823961; IEA
- MTG2: located in, IDA PMID:15591131; IEA
- NAM9: located in, NAS PMID:25609543
- NUC1: is active in, IBA | located in, IDA PMID:17244531; IDA PMID:3286639; IEA
- OAC1: is active in, IBA | located in, IDA PMID:10428783; IEA
- ODC1: is active in, IBA | located in, IDA PMID:11013234; IEA
- ODC2: is active in, IBA | located in, IDA PMID:11013234; IEA
- OLI1: located in, IDA PMID:4256832; TAS
- OMA1: is active in, IBA | located in, IDA PMID:12963738; IEA
- OMS1: located in, EXP PMID:16823961; IEA
- OXA1: is active in, IBA | located in, EXP PMID:22513091; EXP PMID:9171337; IEA
- PAM16: located in, NAS PMID:16107694; TAS; IEA
- PAM17: located in, NAS PMID:16107694; TAS; IEA
- PAM18 (Pam18p): located in, NAS PMID:16107694; TAS; IEA
- PCP1 (rhomboid protease PCP1): is active in, IBA | located in, IDA PMID:12774122; EXP PMID:12901865; IEA
- PET100: is active in, IBA | located in, IDA PMID:11498004; IDA PMID:15507444
- PET111: located in, IDA PMID:11106667
- PET122: located in, IDA PMID:12529447; IDA PMID:8389363; IEA
- PET123: located in, NAS PMID:25609543
- PET191: located in, IDA PMID:18503002
- PET309: located in, IDA PMID:9692914; IEA
- PET494: located in, IDA PMID:8389363; IEA
- PET54: located in, IDA PMID:8389363; IEA
- PET9: is active in, IBA | located in, IDA PMID:795470; IEA
- PHB1: located in, EXP PMID:10207067; IDA PMID:10835343; EXP PMID:38964378; IDA PMID:9632789; 1 more
- PHB2: located in, EXP PMID:10207067; IDA PMID:10835343; EXP PMID:38964378; IDA PMID:9632789; 1 more
- PIF1: located in, EXP PMID:14576278; EXP PMID:16816432; EXP PMID:1849081; EXP PMID:20655619; 1 more
- PNT1: located in, IDA PMID:10490599; EXP PMID:16823961; IEA
- PSD1: located in, EXP PMID:14576278; EXP PMID:22984266; IDA PMID:23124206; EXP PMID:29290583; 3 more
- PUT7: is active in, IDA PMID:32978391
- QCR10 (ubiquinol--cytochrome-c reductase subunit 10): is active in, IBA | located in, IDA PMID:10764779; EXP PMID:30598554; TAS; IEA
- QCR2: located in, IDA PMID:10764779; EXP PMID:18390544; EXP PMID:22984289; EXP PMID:30598554; 2 more
- QCR6: located in, IDA PMID:10764779; EXP PMID:18390544; EXP PMID:30598554; TAS; 1 more
- QCR7: located in, IDA PMID:10764779; EXP PMID:18390544; EXP PMID:30598554; TAS; 1 more
- QCR8: located in, IDA PMID:10764779; EXP PMID:18390544; EXP PMID:30598554; TAS; 1 more
- QCR9: located in, IDA PMID:10764779; EXP PMID:18390544; EXP PMID:30598554; TAS; 1 more
- QRI5: located in, IDA PMID:16339141; NAS PMID:25609543; IEA
- RCF1: located in, IDA PMID:22310663; IDA PMID:22342701; IDA PMID:22405070
- RCF2: is active in, IBA | located in, IDA PMID:22342701
- RIM2: located in, EXP PMID:16823961; EXP PMID:7891656; IEA
- RIP1: located in, IDA PMID:10764779; EXP PMID:18390544; EXP PMID:30598554; TAS; 1 more
- RMD9: located in, EXP PMID:10441495; EXP PMID:10905425; EXP PMID:17194786; EXP PMID:17194787; 1 more
- RML2: located in, NAS PMID:25609543
- RSM10: located in, NAS PMID:25609543
- RSM18: located in, NAS PMID:25609543
- RSM19: located in, NAS PMID:25609543
- RSM23: located in, NAS PMID:25609543
- RSM24: located in, NAS PMID:25609543
- RSM25: located in, NAS PMID:25609543
- RSM26: located in, NAS PMID:25609543
- RSM27: located in, NAS PMID:25609543
- RSM28: located in, NAS PMID:25609543
- RSM7: located in, NAS PMID:25609543
- RTC6: located in, NAS PMID:25609543
- SCO1: located in, IDA PMID:1944230; IEA
- SDH1: is active in, RCA | located in, IDA PMID:9929002; IEA
- SDH2: is active in, RCA | located in, IDA PMID:9929002; IEA
- SDH3: is active in, RCA | located in, IDA PMID:9929002; IEA
- SDH4: is active in, RCA | located in, IDA PMID:9929002; ISS; IEA
- SDH9: is active in, RCA | located in, ISS; IEA
- SHE9: is active in, IBA | located in, IDA PMID:12591915; IEA
- SHH4: located in, IDA PMID:10637294; EXP PMID:22152483; IEA
- SHY1: located in, IDA PMID:15306853; IDA PMID:9162072; IEA
- SLS1: located in, IDA PMID:8917313; IEA
- SOM1: located in, NAS PMID:10821182; IDA PMID:9604886; IEA
- SSC1: located in, NAS PMID:16107694; NAS PMID:21068384; IDA PMID:7935837
- SWS2: located in, NAS PMID:25609543
- SYM1: located in, IDA PMID:15189984; IDA PMID:23045398; IEA
- TAM41: located in, EXP PMID:23623749; IEA
- TAZ1 (lysophosphatidylcholine acyltransferase): located in, IDA PMID:16880272; IDA PMID:24078306; IEA
- TCM62: is active in, IBA | located in, IDA PMID:9822678; IEA
- TGL2: located in, IDA PMID:39863106
- TIM10: located in, IDA PMID:10648604; EXP PMID:16823961; TAS; IEA
- TIM11: located in, IDA PMID:4256832; IEA
- TIM12: located in, IDA PMID:10648604; TAS; IEA
- TIM17: located in, NAS PMID:16107694; TAS; IEA
- TIM18: located in, IDA PMID:10648604; TAS; IEA
- TIM21: located in, NAS PMID:16107694; TAS; IEA
- TIM22: is active in, IDA PMID:32591483 | located in, IDA PMID:10648604; TAS; IEA
- TIM23: located in, NAS PMID:16107694; TAS; IEA
- TIM44: located in, NAS PMID:16107694; EXP PMID:18426906; TAS; IEA
- TIM50: is active in, IMP PMID:22065641 | located in, NAS PMID:16107694; TAS; IEA
- TIM54: located in, IDA PMID:10648604; TAS; IEA
- TIM8 (protein transporter TIM8): located in, EXP PMID:16823961; IEA
- TIM9: located in, IDA PMID:10648604; EXP PMID:16823961; IEA
- TPC1: is active in, IBA | located in, IDA PMID:12411483; IEA
- UPS1: located in, IDA PMID:26235513; IEA
- UTH1: located in, IDA PMID:23910823
- VAR1: located in, NAS PMID:25609543
- YHM2: located in, EXP PMID:20371607; EXP PMID:9742088; IEA
- YIA6: located in, EXP PMID:16291748; IEA
- YLH47: located in, IDA PMID:16476776; EXP PMID:16823961; IEA
- YMC1: located in, EXP PMID:16823961; IEA
- YME1: is active in, IDA PMID:29138251; IDA PMID:8688560; IBA | located in, NAS PMID:18843051; EXP PMID:8355690; TAS; IEA
- YME2: is active in, IBA | located in, IDA PMID:8649384; IEA
- YML6: located in, NAS PMID:25609543
- YTA12: located in, IDA PMID:7929327; IDA PMID:8681382; IEA

Genes annotated directly: located in, ISS; IEA (5):
CRD1, AAG1, CTP1, CYC3, SHH3

Genes annotated directly: located in, IEA (35):
AEP3 ATP23 BI2 BI3 CAT2 CMC1 CMC2 COA2 COA4 COQ1 FLX1 GEP4 GGC1 GPX2 GTF1 GUF1 GUT2 HEM25 HMI1 MET7 MSS2 MTM1 NDI1 ORT1 PUT2
SAL1 SCO2 SFC1 TIM13 UPS2 UPS3 YAT1 YEA6 YMC2 ZIM17

Genes annotated directly: located in, TAS; IEA (6):
MIC19, MRS3, MIC27, CBP4, MIC12, MIC26

Genes annotated directly: is active in, IBA | located in, IEA (4):
- CIR2 (electron-transferring-flavoprotein dehydrogenase)
- AGC1 (citrin)
- PET8 (Pet8p)
- PIC2 (Cu/Pi carrier)

Genes annotated directly: is active in, IBA (6):
- ECM18 (alpha/beta hydrolase family protein)
- FSF1 (Fsf1p)
- ICT1 (lysophosphatidic acid acyltransferase ICT1)
- MTC3 (Mtc3p)
- NAT2 (Nat2p)
- STE6 (ATP-binding cassette a-factor transporter STE6)

Genes annotated directly: located in, TAS (5):
CBP3 CYB2 HFD1 JAC1 YFH1

Complexes and other annotated entities (15):
- TIM23 mitochondrial inner membrane pre-sequence translocase complex, sort variant: located in, NAS PMID:16107694
- Mitochondrial pyruvate carrier, fermentative isoform: located in, IDA PMID:22628558
- CoQ biosynthetic complex: located in, IDA PMID:24406904
- COX1 pre-assembly complex: located in, NAS PMID:21068384
- INAC inner membrane assembly complex: located in, IDA PMID:24942160
- 54S mitochondrial large ribosomal subunit: located in, NAS PMID:25609543
- TIM23 mitochondrial inner membrane pre-sequence translocase complex, motor variant: located in, NAS PMID:16107694
- Mitochondrial proton-transporting ATP synthase complex: located in, IDA PMID:4256832
- Mitochondrial inner membrane peptidase complex: located in, NAS PMID:10821182
- m-AAA protease complex: located in, IDA PMID:8681382
- 37S mitochondrial small ribosomal subunit: located in, NAS PMID:25609543
- i-AAA complex: located in, NAS PMID:18843051
- Mitochondrial respiratory chain complex III: is active in, IDA PMID:42299077 | located in, IDA PMID:10764779
- Mitochondrial respiratory chain complex II: is active in, RCA | located in, IDA PMID:9929002
- TIM22 mitochondrial inner membrane twin-pore carrier translocase complex: located in, IDA PMID:10648604

Further genes annotated to more specific terms (7):
- GEP5 (Gep5p)
- RCI50 (Rci50p)
- RRG1 (Rrg1p)
- RRG8 (Rrg8p)
- PET130 (Pet130p)
- MRX8 (translation initiation/elongation factor MRX8)
- DPC29 (post-initiation translation factor DPC29)
